Organism: Homo sapiens
Source: Enrichr library Virus-Host PPI P-HIPSTer 2020
Set type: human proteins that interact, or are predicted to interact, with a virus or viral protein
Resource: http://phipster.org/

Genes (23):
UBC, BRCA1, BAG3, YWHAB, SRC, YWHAE, HSPA4, YWHAH, YWHAZ, SFN, APP, ESR1, HSPA8, EP300, CTNNB1, GRB2, STAT3, ATM, MSN, YWHAG, HSPA5, YWHAQ, CUL3

Gene set: Human adenovirus 61 L1 pIIIa
